MPO Gene-Phenotype Associations
Organism: Mus musculus (genes given as human orthologs)
Source: Harmonizome
observed phenotypes of transgenic mice collected from mouse phenotyping studies

## abnormal vestibular endolymph ionic homeostasis
anomaly in the processes involved in the maintenance of an internal equilibrium of charged molecules in the vestibular endolymph (Mammalian Phenotype Ontology, MP_0006391)
Genes: EFNB2, SLC26A4

## cystic bulbourethral gland
presence of membrane-lined sacs containing gas, fluid, or semisolid matter in the gland in males that lies along the prostate gland and secretes a fluid component of the seminal fluid into the urethra (Mammalian Phenotype Ontology, MP_0005304)
Genes: TGFB2

## abnormal central tendon morphology
any structural anomaly of the three-lobed cloverleaf-shaped aponeurosis situated at the center of the diaphragm; the central tendon is fused with the fibrous pericardium that provides attachment for the muscle fibers (Mammalian Phenotype Ontology, MP_0012061)
Genes: GATA4, KIF7, SLIT3

## prostate gland hypoplasia
underdevelopment or reduced size of the prostate, usually due to a reduced number of cells (Mammalian Phenotype Ontology, MP_0005147)
Genes: LHCGR, NKX3-1, STAR

## decreased systemic arterial diastolic blood pressure
abnormal decrease in the pressure in the arteries between heart beats when the heart is relaxed (Mammalian Phenotype Ontology, MP_0006263)
Genes: AGT, CALCB, CYP19A1, REN, RGS5, WRN

## abnormal spiral modiolar artery morphology
any structural anomaly of the artery which parallels the spiral ganglion in the root of the spiral lamina of the modiolus, serving the ganglion and the cochlear duct and its contents (Mammalian Phenotype Ontology, MP_0004629)
Genes: APOE

## increased osteoma incidence
greater than the expected number of benign neoplasms derived from lamellar bone, in a specific population in a given time period (Mammalian Phenotype Ontology, MP_0010313)
Genes: NF2

## abnormal intestinal smooth muscle morphology
any structural anomaly of the nonstriated, involuntary muscle tissue lining the intestine (Mammalian Phenotype Ontology, MP_0008802)
Genes: IGF2BP1, INPP5D

## abnormal response to vitamins
altered ability or inability to respond to or metabolize a group of organic substances that are required in trace amounts for the normal metabolic homeostasis of the body (Mammalian Phenotype Ontology, MP_0003639)
Genes: KCP, LASP1, RARG, TGIF1, VDR

## abnormal masticatory muscle morphology
any structural anomaly of any of the muscles responsible for the movement of the jaws during mastication, including the masseter, temporal, and medial and lateral pterygoid muscles (Mammalian Phenotype Ontology, MP_0004234)
Genes: CSF1, DLX5, GSC, IGHMBP2, TBX1

## abnormal lymph node medullary sinus morphology
any structural anomaly of the channels in the lymph node medulla that separate the medullary cords and are crossed by a reticulum of cells and fibers and bounded by littoral cells; lymph flows through the medullary sinus from the cortical sinuses and into the efferent lymphatic vessels (Mammalian Phenotype Ontology, MP_0011222)
Genes: CTSV

## impaired neural crest cell differentiation
abnormal or arrest of differentiation of the transient and highly migratory group of cells that delaminate in early embryonic development from the dorsal neural tube and give rise to a variety of differentiated cell types (Mammalian Phenotype Ontology, MP_0012195)
Genes: MRTFB

## decreased interleukin-18 secretion
reduction in the production or release of a cytokine which enhances the cytotoxic activity of NK cells and cytotoxic T-cells and appears to play a role both as neuroimmunomodulator and in the induction of mucosal immunity (Mammalian Phenotype Ontology, MP_0008685)
Genes: AIM2, GBP5, NLRP6, PYCARD

## enlarged vertebral body
increased size of the main cylindrical portion of the vertebra ventral to the vertebral canal (Mammalian Phenotype Ontology, MP_0004669)
Genes: COL2A1, FGFR3, HSPG2, TBX6

## skeletal muscle hypotrophy
decrease in the bulk size of the skeletal muscle due to cell shrinkage (Mammalian Phenotype Ontology, MP_0009462)
Genes: INSR

## absent external female genitalia
absence of the external feminine genital organs, collectively known as the vulva (Mammalian Phenotype Ontology, MP_0009211)
Genes: DACT1, SHH, WNT5A

## absent strial marginal cells
absence or loss of the polarized columnar cells of epithelial origin which cover the lateral surface of the cochlear duct, secrete potassium ions and form a continuous sheet in contact with the endolymph (Mammalian Phenotype Ontology, MP_0004758)
Genes: NDP

## abnormal pituicyte morphology
any structural anomaly of the distinctive fusiform cells present in the pars nervosa of the posterior pituitary gland which resemble astrocytes/glial cells of the CNS and assist in the storage and release of neurohypophysial hormones (Mammalian Phenotype Ontology, MP_0013340)
Genes: POU3F2, SIM1, SMPD3

## loss of basal ganglia neurons
loss of neurons in the basal ganglia of the brain, commonly due to an apoptotic event (Mammalian Phenotype Ontology, MP_0003242)
Genes: HTRA2, VPS13A

## decreased pulse pressure
decrease in the difference between systolic and diastolic blood pressure (Mammalian Phenotype Ontology, MP_0006266)
Genes: THBS1

## abnormal sternebra size
atypical size of any of the segments of the primordial sternum of the embryo; these segments fuse to form the body of the adult vertebrate sternum (Mammalian Phenotype Ontology, MP_0012280)
Genes: BMPR1B, MYOG

## large orbits
increased size of the orbits (Mammalian Phenotype Ontology, MP_0006212)
Genes: GTF2IRD1

## decreased circulating complement protein level
less than normal levels of the serum proteins that act sequentially to allow for the direct killing of microbes, the disposal of immune complexes, and the regulation of other immune processes (Mammalian Phenotype Ontology, MP_0020216)
Genes: CFH

## abnormal filiform papillae morphology
any structural anomaly of the keratinized projections on the dorsal surface of the tongue (Mammalian Phenotype Ontology, MP_0000763)
Genes: EGFR, HOXC13, KRT16, KRT6B

## absent mandibular angle
absence of the portion of the mandible where the body of the mandible (horizontal portion) and the rami (perpendicular portions) meet; these normally unite nearly at right angles (Mammalian Phenotype Ontology, MP_0004913)
Genes: CHRD, CTSK, TGFB2

## abnormal aortic sinus morphology
any structural anomaly of the spaces betwen the superior aspect of each of the three cusps of the aortic valve and the dilated portion of the wall of the ascending aorta, immediately above each cusp; the three sinuses include the posterior (non-coronary sinus), and the right and left aortic sinuses (from which the left and right coronary arteries arise) (Mammalian Phenotype Ontology, MP_0010482)
Genes: FBN1

## abnormal inner ear development
atypical initial production, differentiation, migration or maturation of the labyrinth, including the semicircular canals, vestibule and cochlea (Mammalian Phenotype Ontology, MP_0011238)
Genes: DUOX2, GATA3, IGF1, PAX8, THRB, TPO

## increased mesenchymal cell proliferation involved in lung development
increase in the expansion rate of a lung mesenchymal cell population by cell division (Mammalian Phenotype Ontology, MP_0011147)
Genes: ADRA2B, CRH, PDGFRA

## absent skeletal muscle
absence of any of the striated muscle fibers connected at either or both extremities with the bony framework of the body (Mammalian Phenotype Ontology, MP_0004846)
Genes: CACNA1S, MET, MYL11, PAX3

## absent circulating noradrenaline
absence of the hormone secreted by the adrenal medulla and acts as a neurotransmitter in the sympathetic peripheral nervous system and in some tracts of the CNS; noradrenaline is the demethylated biosynthetic precursor of epinephrine (Mammalian Phenotype Ontology, MP_0001743)
Genes: DBH

